Term: immune system cancer
Species: Homo sapiens
Database: DISEASES (Jensen lab), knowledge channel; confidence from 1 to 5
Description: An organ system cancer located in the immune system that is characterized by uncontrolled cellular proliferation in organs of the immune system.
Identifier: DOID:0060083
Parent terms: is a organ system cancer; is a immune system disease
Child terms with annotated genes: lymphatic system cancer (19)

Genes annotated directly (9):
- KRT14 (keratin 14): confidence 3, AmyCo
- KRT1 (keratin 1): confidence 3, AmyCo
- MYD88 (MYD88 innate immune signal transduction adaptor): confidence 5, MedlinePlus
- KRT5 (keratin 5): confidence 3, AmyCo
- ACTB (actin beta): confidence 2, AmyCo
- CXCR4 (C-X-C motif chemokine receptor 4): confidence 5, MedlinePlus
- ACTG1 (actin gamma 1): confidence 2, AmyCo
- SAA2 (serum amyloid A2): confidence 4, AmyCo
- SAA1 (serum amyloid A1): confidence 4, AmyCo

Further genes annotated to more specific terms (10):
IRF4, AAMP, FGFR3, BRAF, LIG4, FCRL4, PWWP3A, MAF, B2M, CCND1
